Organism: Homo sapiens
Source: Enrichr library Rummagene signatures
Set type: gene sets mined from supplementary tables of open-access papers
Resource: https://rummagene.com/

Labelled down (574):
ABCA2, ABHD17A, ABR, ACO2, ACTB, ACTG1, ACTN1, ACTN4, ACVR1B, ADGRG1, ADGRL1, ADRM1, AGAP1, AGPAT2, AGRN, AHNAK, AKT1, AKT1S1, AKT2, ALDOA, ANKRD33B, ANKRD52, AP1B1, AP2M1, ARF1,
ARHGAP23, ARHGDIA, ATN1, ATP13A2, ATP5F1D, ATP6V0C, ATXN2L, AUP1, AXL, B4GALT2, BANF1, BCAR1, BCL2L1, BIN1, BRPF1, BSG, BTBD2, C1QL1, CALM3, CAPNS1, CARM1, CAVIN1, CCDC124, CCDC85C, CCDC9B,
CD151, CD276, CD70, CD81, CDC37, CDK16, CDK2AP2, CDR2L, CDT1, CELSR1, CENPB, CEP170B, CFL1, CGB1, CGB2, CGB3, CGB5, CGB7, CGB8, CHERP, CHKB, CIAO3, CIZ1, CLK1, CLPP,
CLUH, COL18A1, COL4A1, COL4A2, COL5A1, COPE, COTL1, COX6A1, CREB5, CRY2, CS, CSNK1D, CSNK1E, CSNK1G2, CST3, CTSD, CYB5R3, CYC1, DAG1, DBN1, DCXR, DDX39B, DDX54, DGKD, DGKZ,
DHCR24, DHRS2, DNMT1, DPYSL5, DRAP1, DVL1, DVL1P1, ECE1, EDC4, EEF1D, EEF1G, EEF2, EFHD2, EFTUD2, EGLN2, EHD1, EHD2, EHD4, EIF3C, EIF3CL, EIF3G, EIF3I, EIF3L, EIF4EBP1, EIF4G1,
EIF5A, EIF5AL1, EIF6, ELFN2, ELOB, ENO1, EPS8L2, ERBB2, ERF, ERGIC1, EWSR1, EZR, FASN, FAU, FBXW5, FHL2, FIGN, FKBP8, FLII, FLNA, FLNB, FOSL1, FPGS, FSBP, FSCN1,
FSTL3, FTH1, FTL, FXYD5, G6PC3, G6PD, GAA, GADD45GIP1, GALNT4, GANAB, GAPDH, GAS2L1, GATAD2A, GET3, GIPC1, GNAI2, GPC1, GPI, GPX4, GRINA, GRN, GSTP1, GTPBP1, GUK1, H1-10,
H2AX, HCFC1, HDAC7, HDGF, HGS, HIP1R, HM13, HMGA1, HMGA2, HNF1B, HNRNPA0, HNRNPL, HNRNPUL1, HOXB6, HRAS, HSF1, HSPB1, HSPBP1, HSPG2, ID1, IFITM2, IFITM3, IFRD2, ILF3, IMP4,
IMPDH1, INO80E, INTS1, IQSEC1, IRAK1, ISOC2, ITGA3, ITPK1, JPT1, KDELR1, KHSRP, KIAA2013, KIF22, KLF7, KLHL21, KMT2D, KRT7, KRT8, KRT80, KXD1, LAMA5, LAMTOR1, LARP1, LASP1, LDOC1,
LENG8, LGALS1, LGALS3BP, LHB, LIMK1, LMF2, LMNA, LMNB2, LOXL2, LRRC59, LSM7, LY6E, MAP2K2, MAP3K14, MAP4, MAP7D1, MAST2, MAZ, MBD3, MBOAT7, MCM2, MCM5, MCM7, MCRIP1, MED15,
METTL21A, MEX3D, MFN2, MGAT5B, MGLL, MGRN1, MICAL2, MICOS10-NBL1, MIF, MLLT1, MRPL38, MRPS2, MSH5, MSN, MTSS2, MXD3, MYBL2, MYG1, MYH9, MYL6, MYO19, MYO1C, NACC1, NBL1, NCAPH2,
NCLN, NCOR2, NDST1, NDUFS8, NDUFV1, NELFB, NFIC, NFIX, NHSL3, NIBAN2, NME1-NME2, NME2, NME2P1, NOL9, NONO, NOP10, NPLOC4, NR1D1, NSFL1C, NUCLEOLIN, NUMA1, NUTF2, OAZ1, OLFML2A, OST4,
OTUB1, P4HB, PA2G4, PABPC1, PABPC3, PACS1, PAQR4, PARP1, PCBP4, PDLIM7, PDXK, PEA15, PEDS1, PEDS1-UBE2V1, PES1, PFKP, PFN1, PGAM1, PGAM4, PHB1, PHB2, PKD1, PKM, PKMYT1, PKN1,
PLAGL2, PLCD3, PLEC, PLEKHM2, PLOD1, PLXNB2, PLXND1, PML, PNPLA2, POC1B-GALNT4, POLD2, POLE, POLR2A, POLR2E, POLR2J, POLR2J2, POLR2J3, POLR2L, PPDPF, PPIA, PPIB, PPIF, PPP1CA, PPP1R18, PPP2R1A,
PPRC1, PRDX2, PRELID1, PRKACA, PRKCSH, PRMT1, PRPF8, PRRC2A, PRRC2B, PRXL2B, PSMC4, PSMD2, PSMD3, PSMD8, PTBP1, PTGES2, PTK7, PTMA, PTMS, PTOV1, PTPRF, PUF60, PXN, PYGB, QRICH1,
RAB1B, RAB1C, RAB5C, RABL6, RACK1, RAD23A, RALY, RANBP3, RARA, RAVER1, RBM15B, RBM42, RCC2, RELA, REPIN1, RHOC, RHOF, RHOG, RIC8A, RNF126, RNF220, RNF26, RNH1, RNPS1, RPL13,
RPL13A, RPL17, RPL18, RPL18A, RPL19, RPL23A, RPL27, RPL28, RPL29, RPL3, RPL30, RPL32, RPL36, RPL37, RPL37A, RPL37AP8, RPL7A, RPL8, RPLP0, RPLP0P6, RPLP1, RPS10, RPS11, RPS14, RPS15,
RPS16, RPS2, RPS20, RPS21, RPS26, RPS26P11, RPS27, RPS28, RPS29, RPS3, RPS4X, RPS5, RPS6KA4, RPSA, RPSA2, RRP7A, RRP7BP, RTL8A, RTL8B, RTL8C, RUNX1, S100A11, S100A16, S100A6, SARS2,
SBF1, SBNO2, SCAF1, SDC3, SELENON, SERF1A, SERF1B, SF1, SF3A2, SF3B4, SFN, SGTA, SH3BGRL3, SH3BP4, SH3GL1, SH3GLB2, SHANK3, SHMT2, SHROOM1, SIGMAR1, SLC16A5, SLC1A5, SLC25A39, SLC29A1, SLC2A1,
SLC3A2, SLC66A2, SLC7A5, SMAD3, SMPD4, SND1, SNRNP200, SNRPB, SNRPD2, SNX22, SORBS3, SOX12, SP2, SQSTM1, SRCAP, SRRM2, SSNA1, SULT1A1, SULT1A2, SULT1A3, SULT1A4, SYDE1, SYNGR2, SZRD1, TAGLN2,
TALDO1, TBC1D2, TBCB, TCF3, THAP11, TIMP2, TJP1, TK1, TKT, TLN1, TMEM115, TMEM184B, TMEM201, TMEM222, TMSB10, TNC, TNFRSF12A, TNFSF9, TNIP1, TNRC18, TOMM40, TPM2, TPTEP2-CSNK1E, TRAF7, TRIM28,
TRIO, TUBA1B, TUBA1C, TUBA4A, TUBB, TUBB2A, TUBB2B, TUBB4B, TUBB6, TUBG1, TUFM, U2AF2, UBA1, UBA52, UBAP2, UBAP2L, UBC, UBE2S, UBR4, UNC13D, UPF1, UQCRC1, URM1, USP36, VCP,
VIM, WASF2, WASH2P, WASH3P, WASH4P, WASH6P, WASHC1, WDR18, YBX1, ZC3H7B, ZDHHC12, ZMIZ1, ZNF358, ZNF414, ZNF486, ZNF506, ZNF598, ZNF670, ZNF679, ZNF687, ZNF722, ZNF735, ZNF777, ZYX

Gene set: PMC8365519-Data Sheet 3.XLSX-down-Symbol
Study: PMC8365519
